Translocation of SLC2A4 (GLUT4) to the plasma membrane
Homo sapiens, Harmonizome dataset Reactome Pathways 2024

Link: https://reactome.org/PathwayBrowser/#/R-HSA-1445148
Set type: pathway
Association: protein-pathway associations from curated pathways
Measurement: association by literature curation

Genes (71):
ACTB, ACTG1, AKT1, AKT2, ASPSCR1, C2CD5, CALM1, EXOC1, EXOC2, EXOC3, EXOC4, EXOC5, EXOC6, EXOC7, EXOC8, KIF3A, KIF3B, KIFAP3, LNPEP, MYH9, MYO1C, MYO5A, PRKAA2, PRKAB1, PRKAB2,
PRKAG1, PRKAG2, PRKAG3, RAB10, RAB11A, RAB13, RAB14, RAB4A, RAB8A, RAC1, RALA, RALGAPA2, RALGAPB, RHOQ, SFN, SLC2A4, SNAP23, STX4, STXBP3, TBC1D1, TBC1D4, TUBA1A, TUBA1B, TUBA1C, TUBA3C,
TUBA3E, TUBA4A, TUBA4B, TUBA8, TUBAL3, TUBB1, TUBB2A, TUBB2B, TUBB3, TUBB4A, TUBB4B, TUBB6, TUBB8, TUBB8B, VAMP2, YWHAB, YWHAE, YWHAG, YWHAH, YWHAQ, YWHAZ
